Organism: Rattus norvegicus
Source: Rat Genome Database disease ontology annotations
Evidence codes: ISO sequence orthology

Genes annotated directly (2):
- Dock11 (dedicator of cytokinesis 11): ISO from ClinVar
- Igf1 (insulin-like growth factor 1): ISO PMID:10578024

Further genes annotated to more specific terms (1):
- Nsdhl (NAD(P) dependent 3-beta-hydroxysteroid dehydrogenase NSDHL)

Disease: Thinness
A state of insufficient flesh on the body usually defined as having a body weight less than skeletal and physical standards. Depending on age, sex, and genetic background, a BODY MASS INDEX of less than 18.5 is considered as underweight.
Identifier: DOID:9005768
Synonyms: Leanness; Underweight
Parent terms: is a Body Weight
Child terms with annotated genes: CK syndrome (1)
